451Lu
Homo sapiens, Harmonizome dataset Sanger Dependency Map Cancer Cell Line Proteomics

cell line derived from Melanoma Metastasis (Cell Model Passports, SIDM01240)

Link: https://cellmodelpassports.sanger.ac.uk/passports/SIDM01240
Set type: cell line
Association: gene-cell line associations by differential expression of genes across cell lines
Measurement: protein expression by mass spectrometry

Higher abundance (99):
- ABCD1 (ATP binding cassette subfamily D member 1)
- ACO2 (aconitase 2)
- ACSL3 (acyl-CoA synthetase long chain family member 3)
- ADGRG1 (adhesion G protein-coupled receptor G1)
- AGK (acylglycerol kinase)
- ARL6IP5 (ARF like GTPase 6 interacting protein 5)
- ARMC10 (armadillo repeat containing 10)
- CAPN7 (calpain 7)
- CDC23 (cell division cycle 23)
- CDK2 (cyclin dependent kinase 2)
- CHCHD3 (coiled-coil-helix-coiled-coil-helix domain containing 3)
- CLN5 (CLN5 lysosomal BMP synthase)
- CLPB (ClpB family mitochondrial disaggregase)
- CPOX (coproporphyrinogen oxidase)
- CREB5 (cAMP responsive element binding protein 5)
- CSPG4 (chondroitin sulfate proteoglycan 4)
- CYC1 (cytochrome c1)
- CYP27A1 (cytochrome P450 family 27 subfamily A member 1)
- DDX31 (DEAD-box helicase 31)
- DHCR7 (7-dehydrocholesterol reductase)
- DHX38 (DEAH-box helicase 38)
- DLD (dihydrolipoamide dehydrogenase)
- DLGAP5 (DLG associated protein 5)
- DNMT3B (DNA methyltransferase 3 beta)
- ELP2 (elongator acetyltransferase complex subunit 2)
- ERAP2 (endoplasmic reticulum aminopeptidase 2)
- EXOSC3 (exosome component 3)
- FASTKD4 (FASTK mitochondrial RNA regulator 4)
- FBLL1 (fibrillarin like rRNA 2'-O-methyltransferase 1)
- GAPDHS (glyceraldehyde-3-phosphate dehydrogenase, spermatogenic)
- GCFC2 (GC-rich sequence DNA-binding factor 2)
- GCLC (glutamate-cysteine ligase catalytic subunit)
- GSN (gelsolin)
- HBB (hemoglobin subunit beta)
- HMG20A (high mobility group 20A)
- IGSF8 (immunoglobulin superfamily member 8)
- IL1RAP (interleukin 1 receptor accessory protein)
- KIF23 (kinesin family member 23)
- LAMTOR1 (late endosomal/lysosomal adaptor, MAPK and MTOR activator 1)
- LOC105375028 (uncharacterized LOC105375028)
- LOC105378547
- MAGED2 (MAGE family member D2)
- MCAM (melanoma cell adhesion molecule)
- MECR (mitochondrial trans-2-enoyl-CoA reductase)
- MED17 (mediator complex subunit 17)
- MGME1 (mitochondrial genome maintenance exonuclease 1)
- MPHOSPH8 (M-phase phosphoprotein 8)
- MPI (mannose phosphate isomerase)
- MTFP1 (mitochondrial fission process 1)
- MYBBP1A (MYB binding protein 1a)
- NARS2 (asparaginyl-tRNA synthetase 2, mitochondrial)
- NDUFAF7 (NADH:ubiquinone oxidoreductase complex assembly factor 7)
- NDUFB9 (NADH:ubiquinone oxidoreductase subunit B9)
- NDUFS3 (NADH:ubiquinone oxidoreductase core subunit S3)
- NOC2L (NOC2 like nucleolar associated transcriptional repressor)
- NOC3L (NOC3 like DNA replication regulator)
- NUMA1 (nuclear mitotic apparatus protein 1)
- OPA1 (OPA1 mitochondrial dynamin like GTPase)
- PALLD (palladin, cytoskeletal associated protein)
- PCYT1B (phosphate cytidylyltransferase 1B, choline)
- PDCD2 (programmed cell death 2)
- PHF14 (PHD finger protein 14)
- PLOD3 (procollagen-lysine,2-oxoglutarate 5-dioxygenase 3)
- PPFIA1 (PPFI scaffold protein A1)
- QDPR (quinoid dihydropteridine reductase)
- RAB27A (RAB27A, member RAS oncogene family)
- RAI1 (retinoic acid induced 1)
- RALY (RALY heterogeneous nuclear ribonucleoprotein)
- RALYL (RALY RNA binding protein like)
- RBM28 (RNA binding motif protein 28)
- RFT1 (RFT1 glycolipid translocator homolog)
- RNF213 (ring finger protein 213)
- RRP1B (ribosomal RNA processing 1B)
- SACM1L (SAC1 like phosphatidylinositide phosphatase)
- SAMM50 (SAMM50 sorting and assembly machinery component)
- SCML2 (Scm polycomb group protein like 2)
- SCPEP1 (serine carboxypeptidase 1)
- SLC1A4 (solute carrier family 1 member 4)
- SLC25A13 (solute carrier family 25 member 13)
- SLC27A3 (solute carrier family 27 member 3)
- SORL1 (sortilin related receptor 1)
- SUCLG1 (succinate-CoA ligase GDP/ADP-forming subunit alpha)
- SUCLG2 (succinate-CoA ligase GDP-forming subunit beta)
- SUN2 (Sad1 and UNC84 domain containing 2)
- THEM4 (thioesterase superfamily member 4)
- THEM6 (thioesterase superfamily member 6)
- TIMM50 (translocase of inner mitochondrial membrane 50)
- TIMMDC1 (translocase of inner mitochondrial membrane domain containing 1)
- TMEM163 (transmembrane protein 163)
- TMEM230 (transmembrane protein 230)
- TNPO2 (transportin 2)
- TRABD (TraB domain containing)
- UQCRH (ubiquinol-cytochrome c reductase hinge protein)
- VAMP5 (vesicle associated membrane protein 5)
- VKORC1 (vitamin K epoxide reductase complex subunit 1)
- WDR27 (WD repeat domain 27)
- ZMYND8 (zinc finger MYND-type containing 8)
- ZNF229 (zinc finger protein 229)
- ZNF800 (zinc finger protein 800)

Lower abundance (99):
- CKAP5 (cytoskeleton associated protein 5)
- PLXNB2 (plexin B2)
- BABAM1 (BRISC and BRCA1 A complex member 1)
- KLC2 (kinesin light chain 2)
- RNASET2 (ribonuclease T2)
- KMT2A (lysine methyltransferase 2A)
- GRB10 (growth factor receptor bound protein 10)
- NUDT16 (nudix hydrolase 16)
- FTSJ1 (FtsJ RNA 2'-O-methyltransferase 1)
- CAPN1 (calpain 1)
- SLC27A2 (solute carrier family 27 member 2)
- DPYSL4 (dihydropyrimidinase like 4)
- PXN (paxillin)
- TAP1 (transporter 1, ATP binding cassette subfamily B member)
- NDUFAF1 (NADH:ubiquinone oxidoreductase complex assembly factor 1)
- PNPO (pyridoxamine 5'-phosphate oxidase)
- FZD6 (frizzled class receptor 6)
- SNX24 (sorting nexin 24)
- ACOT1 (acyl-CoA thioesterase 1)
- MYLK (myosin light chain kinase)
- ARMC6 (armadillo repeat containing 6)
- CC2D1B (coiled-coil and C2 domain containing 1B)
- ZNF346 (zinc finger protein 346)
- EXOC7 (exocyst complex component 7)
- WDR26 (WD repeat domain 26)
- PTPRU (protein tyrosine phosphatase receptor type U)
- ATF7IP (activating transcription factor 7 interacting protein)
- DCLK1 (doublecortin like kinase 1)
- KIF16B (kinesin family member 16B)
- UAP1 (UDP-N-acetylglucosamine pyrophosphorylase 1)
- CIZ1 (CDKN1A interacting zinc finger protein 1)
- DOCK9 (dedicator of cytokinesis 9)
- POLR2K (RNA polymerase II, I and III subunit K)
- COMMD5 (COMM domain containing 5)
- MTMR14 (myotubularin related protein 14)
- NUP210 (nucleoporin 210)
- RNY3P2 (RNY3 pseudogene 2)
- SETD1A (SET domain containing 1A, histone lysine methyltransferase)
- ADK (adenosine kinase)
- COMMD3 (COMM domain containing 3)
- NUDT2 (nudix hydrolase 2)
- GPR132 (G protein-coupled receptor 132)
- SENP1 (SUMO specific peptidase 1)
- SUMO1 (small ubiquitin like modifier 1)
- PHPT1 (phosphohistidine phosphatase 1)
- EIF2B5 (eukaryotic translation initiation factor 2B subunit epsilon)
- STX2 (syntaxin 2)
- SPC24 (SPC24 component of NDC80 kinetochore complex)
- AVEN (apoptosis and caspase activation inhibitor)
- CD2AP (CD2 associated protein)
- HRAS (HRas proto-oncogene, GTPase)
- CDCA5 (cell division cycle associated 5)
- METTL3 (methyltransferase 3, N6-adenosine-methyltransferase complex catalytic subunit)
- PDZD11 (PDZ domain containing 11)
- TCAF1 (TRPM8 channel associated factor 1)
- STAT6 (signal transducer and activator of transcription 6)
- PRKAA1 (protein kinase AMP-activated catalytic subunit alpha 1)
- EIF4ENIF1 (eukaryotic translation initiation factor 4E nuclear import factor 1)
- DNAJB4 (DnaJ heat shock protein family (Hsp40) member B4)
- DOHH (deoxyhypusine hydroxylase)
- PPCS (phosphopantothenoylcysteine synthetase)
- USP14 (ubiquitin specific peptidase 14)
- GMPPA (GDP-mannose pyrophosphorylase A)
- POGLUT1 (protein O-glucosyltransferase 1)
- BPGM (bisphosphoglycerate mutase)
- DTX3L (deltex E3 ubiquitin ligase 3L)
- SEMA5B (semaphorin 5B)
- CSNK2A2 (casein kinase 2 alpha 2)
- CHD8 (chromodomain helicase DNA binding protein 8)
- SNF8 (SNF8 subunit of ESCRT-II)
- ACACA (acetyl-CoA carboxylase alpha)
- COG1 (component of oligomeric golgi complex 1)
- PHAX (phosphorylated adaptor for RNA export)
- PUM1 (pumilio RNA binding family member 1)
- DHRS7B (dehydrogenase/reductase 7B)
- OAS2 (2'-5'-oligoadenylate synthetase 2)
- BRD2 (bromodomain containing 2)
- IRF3 (interferon regulatory factor 3)
- LSM2 (LSM2 homolog, U6 small nuclear RNA and mRNA degradation associated)
- HEBP2 (heme binding protein 2)
- EHMT1 (euchromatic histone lysine methyltransferase 1)
- LASP1 (LIM and SH3 protein 1)
- DGCR8 (DGCR8 microprocessor complex subunit)
- ATF2 (activating transcription factor 2)
- SRP19 (signal recognition particle 19)
- NCS1 (neuronal calcium sensor 1)
- MAP7D3 (MAP7 domain containing 3)
- HMG20B (high mobility group 20B)
- UCK2 (uridine-cytidine kinase 2)
- TRMT2B (tRNA methyltransferase 2B)
- FLNB (filamin B)
- DPPA4 (developmental pluripotency associated 4)
- PRR3 (proline rich 3)
- ISG20L2 (interferon stimulated exonuclease gene 20 like 2)
- F11R (F11 receptor)
- SMAP2 (small ArfGAP2)
- CDC42 (cell division cycle 42)
- NUBP1 (NUBP iron-sulfur cluster assembly factor 1, cytosolic)
- PRIM1 (DNA primase subunit 1)
